# Soft Tissue Rheumatism

Organism: Homo sapiens
Source: Harmonizome dataset DisGeNET Gene-Disease Associations
Set type: disease
Association: gene-disease associations curated from genetic association studies
Measurement: genetic association by data aggregation from genome-wide association and other genetic association studies

Genes (9):
COMT, MTG1, PPP5C, PPT1, SH3BP4, SLC6A4, TAC1, TTN, ZFP36

Link: https://www.disgenet.org/browser/0/1/0/C0553642
